Organism: Xenopus tropicalis
Source: Gene Ontology annotations
Aspect: molecular function
Evidence codes: IEA electronic annotation

Genes annotated directly (1):
- cept1: enables, IEA

GO term: 1-alkenyl-2-acylglycerol choline phosphotransferase activity
Catalysis of the reaction: 1-alkenyl-2-acylglycerol + CDP-choline = plasmenylcholine + CMP.
Identifier: GO:0047359
Parent terms: is a phosphotransferase activity, for other substituted phosphate groups
